# protein-phosphatidylethanolamide deconjugating activity

Organism: Mus musculus
Source: Gene Ontology annotations
Aspect: molecular function
Evidence codes: IBA biological aspect of ancestor; IEA electronic annotation; ISO sequence orthology; ISS sequence or structural similarity

Catalysis of the reaction: [protein]-C-terminal L-amino acid-glycyl-phosphatidylethanolamide + H2O = [protein]-C-terminal L-amino acid-glycine + a 1,2-diacyl-sn-glycero-3-phosphoethanolamine. An example of this reaction is the removal of ATG8 from membranes to which it is covalently linked to a phosphatidylethanolamid via its terminal glycine residue.

Genes annotated directly (4):
- Atg4d (autophagy related 4D, cysteine peptidase): enables, IEA; IBA
- Atg4c (autophagy related 4C, cysteine peptidase): enables, IEA; IBA
- Atg4b (autophagy related 4B, cysteine peptidase): enables, IEA; IBA; ISO
- Atg4a (autophagy related 4A, cysteine peptidase): enables, IEA; ISS; IBA; ISO

Identifier: GO:0019786
Synonyms: Atg8-specific protease activity
Parent terms: is a hydrolase activity; is a catalytic activity, acting on a protein
